# PLXDC1

Organism: Homo sapiens
Source: miEAA, miRTarBase mature

microRNAs (20):
hsa-miR-106a-3p, hsa-miR-125a-5p, hsa-miR-125b-5p, hsa-miR-1468-5p, hsa-miR-150-5p, hsa-miR-186-3p, hsa-miR-2116-3p, hsa-miR-3121-3p, hsa-miR-345-3p, hsa-miR-3613-3p, hsa-miR-4319, hsa-miR-4524a-3p, hsa-miR-4524b-3p, hsa-miR-4661-3p, hsa-miR-4713-5p, hsa-miR-4732-3p, hsa-miR-5091, hsa-miR-532-3p, hsa-miR-5739, hsa-miR-670-5p
